# arthus reaction

Organism: Homo sapiens
Source: Alliance of Genome Resources disease annotations
Evidence codes: IDA direct assay; IEA electronic annotation

A hypersensitivity reaction type III disease that is characterized by local vasculitis, has symptom pain, edema, hemorrhage, or necrosis, and has material basis in deposition of antigen-antibody immune complexes in vascular or serosal walls.

Associated genes (3):
- BTK (Bruton tyrosine kinase): implicated via orthology, IEA based on Btk (Rno)
- CFD (complement factor D): implicated via orthology, IEA based on Cfd (Rno)
- FCGR2A (Fc gamma receptor IIa): implicated, IDA PMID:10762218

Identifier: DOID:1556
Synonyms: arthus phenomenon; arthus type urticaria
Parent terms: is a hypersensitivity reaction type III disease
